# MAP3K4

Organism: Homo sapiens
Source: miEAA, miRTarBase mature

microRNAs (15):
hsa-miR-101-3p, hsa-miR-124-3p, hsa-miR-1245a, hsa-miR-144-3p, hsa-miR-148a-3p, hsa-miR-199a-3p, hsa-miR-199b-3p, hsa-miR-3123, hsa-miR-3129-5p, hsa-miR-3691-3p, hsa-miR-6073, hsa-miR-8062, hsa-miR-8079, hsa-miR-92a-3p, hsa-miR-93-5p
